# Tonne-Kalscheuer syndrome

Organism: Xenopus tropicalis
Source: Alliance of Genome Resources disease annotations
Evidence codes: IEA electronic annotation

A syndromic X-linked intellectual disability characterized by global developmental delay, impaired intellectual development, speech delay, and behavioral abnormalities in most patients and variable congenital anomalies in some patients that has material basis in mutation in the RLIM gene on chromosome Xq13.2.

Associated genes (1):
- rlim (ring finger protein, LIM domain interacting): implicated via orthology, IEA based on RLIM (Hsa)

Identifier: DOID:0112042
Synonyms: intellectual developmental disorder with or without hand and foot anomalies, genital anomalies, or congenital diaphragmatic hernia; INTELLECTUAL DISABILITY, X-LINKED 61; MRX61; RLIM-related syndromic intellectual disability; TOKAS; X-linked mental retardation 61
Parent terms: is a syndromic X-linked intellectual disability
